Organism: Homo sapiens
Source: Alliance of Genome Resources disease annotations
Evidence codes: IEA electronic annotation

Associated genes (1):
- IL10RA (interleukin 10 receptor subunit alpha): marker via orthology, IEA based on Il10ra (Rno)

Disease: labyrinthitis
An otitis interna which involves inflammation of the labyrinths.
Identifier: DOID:1468
Synonyms: labyrinthitides
Parent terms: is a otitis interna; is a Otitis
